Organism: Mus musculus
Source: miEAA, GO Annotations indirect mature

microRNAs (3):
mmu-miR-181b-5p, mmu-miR-130b-3p, mmu-miR-29b-2-5p

microRNA set: mononuclear cell proliferation (GO:0032943)
